basic amino acid transmembrane transporter activity
Sus scrofa, Gene Ontology annotations

Enables the transfer of basic amino acids from one side of a membrane to the other. Basic amino acids have side chains with a positive charge at pH 7.3.

Identifier: GO:0015174
Synonyms: basic amino acid permease activity
Parent terms: is a amino acid transmembrane transporter activity
Child terms with annotated genes: L-histidine transmembrane transporter activity (4); L-lysine transmembrane transporter activity (4); L-arginine transmembrane transporter activity (10)
Aspect: molecular function
Evidence codes: IEA electronic annotation

Genes annotated directly (1):
- SLC66A1 (solute carrier family 66 member 1): enables, IEA

Further genes annotated to more specific terms (12):
- LOC100523609 (cationic amino acid transporter 3)
- LOC100628233 (cationic amino acid transporter 3-like)
- SLC15A4 (solute carrier family 15 member 4)
- SLC22A2 (solute carrier family 22 member 2)
- SLC25A15 (solute carrier family 25 member 15)
- SLC38A3 (solute carrier family 38 member 3)
- SLC38A5 (solute carrier family 38 member 5)
- SLC38A9 (solute carrier family 38 member 9)
- SLC7A1 (solute carrier family 7 member 1)
- SLC7A2 (solute carrier family 7 member 2)
- SLC7A3 (solute carrier family 7 member 3)
- TMEM44 (transmembrane protein 44)
